HELT (helt bHLH transcription factor)
Homo sapiens, ChEA3 tissue library, skin

Content: genes co-expressed with the factor in samples of this tissue

Co-expressed genes (300):
CAMSAP3 MESP1 HTR6 SHC2 PRSS30P CLEC4GP1 PRR12 AC130360.7 ISM2 KRTAP10-5 CICP24 DMP1 FGF21 LINGO4 GOLGA8T RP11-321E2.6 GP9 CTB-60E11.11 CH507-9B2.2 SPANXN5 TRBV15 RP11-529A4.12 CDK2AP2P2 MROH5 TBATA
RNASEH1P1 ASB10 RPL6P5 AC079325.6 NANOS2 RP11-597A11.3 RP11-294C11.7 RP11-399L7.3 RP11-1379J22.7 ENPP7P9 FOXI2 OR2A12 CICP8 RP1-13D10.2 RP11-203M5.6 AC026150.6 REG1A RP11-747H12.1 MTCO1P52 ZNF847P OPN1LW VENTXP7 HBBP1 IL31 RBMY2XP
KLF2P3 RP5-1014O16.1 RP11-627K11.5 RPS29P26 TSPY1 AC005626.3 IGHV3-76 RP5-1014O16.9 RP4-630C24.1 ARAFP1 AC016696.1 CLUHP1 TSPY13P COX6B1P2 CTD-2358C21.2 FEM1AP4 UBQLN1P1 PROP1 CTA-369K23.1 REG3A RP11-775E10.1 IGHV1OR16-1 IGHD3-16 RP11-88L20.1 TSPY11P
FKBP4P8 SBK3 RTP1 RP11-81A1.8 TNP2 MTCO2P32 RPS12P10 RP1-202I21.3 RP11-232A1.2 SPAG11A WFDC9 RP11-393N21.1 SLC25A20P1 MARK2P14 GPR139 C7orf33 OR1P1 PRR23D2 RP11-131M6.3 RP11-632K21.6 RP11-8L8.1 OR5G1P RP11-598O8.1 CTC-369M3.1 RP11-688D15.2
LCNL1 SIGLEC28P OR8I1P AP005242.1 AC243790.1 OR4A13P RP5-1025A1.2 AC017028.1 AMHR2 CELA1 AP000889.1 CAPNS1P1 RP3-406A7.1 SAGE4P OR10D5P PTBP1P OR2T7 DUX4L52 TKTL2 RP11-361M10.3 MEP1AP4 LL22NC03-23C6.15 TLR9 KCNC3 RP11-386M24.5
TRPC6P1 SIGLECL1 PRR23D1 MRPS16P2 PGBD4P1 LL22NC03-84E4.13 RP11-146P2.1 MTCO1P30 SLC29A4P2 CEACAM20 CTC-422A18.1 RP11-478C6.1 RP11-432M8.21 OR5J1P AF146191.8 RP11-548K12.5 IRF5P1 IGHVIV-44-1 RP11-438O11.1 OR2M5 TRPM5 CD177P1 ABHD17AP8 AC026369.1 IGKV2-23
RP11-432M8.5 OPN4 OR10C1 AC136616.3 OR13A1 PABPC1P8 RP11-12A20.8 OR5T2 YBX1P5 ATP5F1AP4 OR5B2 TUBA5P WASF1P1 AC006335.6 KRT18P16 KRTAP29-1 RP11-670N15.2 CTRB1 CDC14C SRMP1 NDUFA3P6 CYP4A26P LY6G6F ATP6V1G1P2 CACNG2
USP17L11 GRPEL2P3 RP1-298M8.1 TSPY8 MMP26 TRPC7 GPR152 OR13Z1P RP11-432M8.4 EVX1 CACNG3 PHB1P20 RP11-419N10.5 NXPE2P1 CICP17 RP3-369A17.2 NPAP1P7 MC3R CRIPTOP5 DUX4L16 RP11-14I2.2 MTND4P2 USP17L10 RP11-812E19.12 CEACAMP5
GLDCP1 ANKRD60 OR8D4 RP11-147B8.4 SALL1P1 HTR3C NBPF21P OR2L9P MOXD2P RP11-472G23.3 AC018865.5 C20orf173 RP11-1236K1.8 VN1R32P IGKV1D-37 SPANXN1 Z95704.3 IGHVIII-38-1 RP11-504E21.1 SIX6 IGKV2D-14 CDY2B OR8K2P CH507-254M2.6 FAM90A24
KRT125P TTTY25P CIB3 CLUHP5 RP11-1315F8.2 OR56A4 CTC-260E6.7 RBMY1A1 IL25 REG3G ANHX RP11-310K10.1 NXPH3 RP11-960H2.1 OR7E93P TSPY12P MRPS31P1 IFNWP9 IMMP1LP3 PPP1R10P1 OR6Y1 TUBB7P CTD-2557P19.4 ITIH1 MAGEB6
CT476828.21 CT476828.5 CDY7P OR3B1P RP11-441G8.1 CTD-2267D19.7 ARF1P1 RP11-665E10.1 RP11-91K8.4 AC018712.2 RP11-92C4.4 RP11-45H22.1 RHO ZNRF2P2 OR2AE1 RP11-293F5.8 GABRB2 OR5AN2P RP11-368M16.6 ALOX15P2 OR52Y1P OR7E96P RETNLB OPALIN CKS1BP5
MUC2 OR5AP2 RP11-97I14.1 CES3 REG4 PRSS29P CA5AP1 RP11-274J2.1 FAM74A3 KLK3 HNRNPA1P9 PRAMEF35P NBEAP1 CCDC87 FAM27E4 ACTN3 RP11-567B20.2 RFPL4A FLRT1 HNRNPA3P5 HEATR9 RP11-1100L3.4 RP11-40B20.1 COX4I2 RP11-432M8.3
